Organism: Homo sapiens
Source: Harmonizome dataset DisGeNET Gene-Disease Associations
Set type: disease
Association: gene-disease associations curated from genetic association studies
Measurement: genetic association by data aggregation from genome-wide association and other genetic association studies

Genes (3):
- DCAF17 (DDB1 and CUL4 associated factor 17)
- KMT2A (lysine methyltransferase 2A)
- ATP6V0A2 (ATPase H+ transporting V0 subunit a2)

Gene list: Wrinkly Skin Syndrome
Wrinkly skin syndrome (WSS) is characterized by wrinkling of the skin of the dorsum of the hands and feet, an increased number of palmar and plantar creases, wrinkled abdominal skin, multiple skeletal abnormalities (joint laxity and congenital hip dislocation), late closing of the anterior fontanel, microcephaly, pre- and postnatal growth retardation, developmental delay and facial dysmorphism (a broad nasal bridge, downslanting palpebral fissures and hypertelorism). (Orphanet Rare Disease Ontology, Orphanet_2834)
Link: https://www.disgenet.org/browser/0/1/0/C0406587
